CLEFT PALATE
Homo sapiens, Enrichr library ClinVar 2025

Set type: genes associated with a disease
Resource: https://www.ncbi.nlm.nih.gov/clinvar/

Genes (17):
AMER1 CPLANE1 FANCD2 FLNA GJA1 IRF2BPL IRF6 MBD5 MEIS2 PIEZO2 POTEF RERE SATB2 SH3D19 SMARCA4 TBX22 TSC1
